microRNA set: amyloid fibril formation (GO:1990000)
Species: Homo sapiens
Database: miEAA, GO Annotations indirect mature

microRNAs (728):
hsa-miR-323a-3p, hsa-miR-34c-5p, hsa-miR-3646, hsa-miR-6822-3p, hsa-miR-7703, hsa-miR-567, hsa-miR-4271, hsa-miR-544b, hsa-let-7g-3p, hsa-miR-4743-5p, hsa-miR-302b-3p, hsa-miR-6728-3p, hsa-miR-3614-5p, hsa-miR-185-3p, hsa-miR-103a-3p, hsa-miR-4662a-5p, hsa-miR-519d-3p, hsa-miR-1285-3p, hsa-miR-6741-5p, hsa-miR-6074, hsa-miR-520d-3p, hsa-miR-381-3p, hsa-miR-4433a-3p, hsa-miR-92a-3p, hsa-miR-579-3p,
hsa-miR-1260b, hsa-miR-767-5p, hsa-miR-4486, hsa-miR-551b-5p, hsa-miR-3973, hsa-miR-6895-3p, hsa-miR-4456, hsa-miR-593-5p, hsa-miR-1255a, hsa-miR-4769-3p, hsa-miR-412-3p, hsa-miR-7158-3p, hsa-miR-374b-5p, hsa-miR-3194-3p, hsa-miR-29a-3p, hsa-miR-300, hsa-miR-520b-3p, hsa-miR-4683, hsa-miR-197-5p, hsa-miR-532-3p, hsa-miR-491-3p, hsa-miR-939-3p, hsa-miR-5590-3p, hsa-miR-6871-3p, hsa-miR-6739-5p,
hsa-miR-6787-3p, hsa-miR-595, hsa-miR-4793-3p, hsa-miR-7-5p, hsa-miR-6824-3p, hsa-miR-5196-5p, hsa-miR-126-5p, hsa-miR-151a-5p, hsa-miR-4495, hsa-let-7f-2-3p, hsa-miR-328-5p, hsa-miR-877-3p, hsa-miR-5787, hsa-miR-4293, hsa-miR-3924, hsa-miR-29b-3p, hsa-miR-6500-3p, hsa-miR-367-3p, hsa-miR-19a-3p, hsa-miR-4793-5p, hsa-miR-16-2-3p, hsa-miR-3169, hsa-miR-17-5p, hsa-miR-4768-3p, hsa-miR-4253,
hsa-miR-8085, hsa-miR-140-3p, hsa-miR-4421, hsa-miR-1180-3p, hsa-miR-197-3p, hsa-miR-4776-3p, hsa-miR-496, hsa-miR-106a-5p, hsa-miR-6799-3p, hsa-miR-6828-3p, hsa-miR-660-5p, hsa-miR-221-3p, hsa-miR-3191-5p, hsa-miR-6780a-5p, hsa-miR-4709-3p, hsa-miR-6758-5p, hsa-miR-664a-3p, hsa-miR-3187-3p, hsa-miR-3130-5p, hsa-miR-4742-3p, hsa-miR-28-5p, hsa-miR-26a-5p, hsa-miR-4286, hsa-miR-106b-5p, hsa-miR-18b-5p,
hsa-miR-363-3p, hsa-miR-670-3p, hsa-miR-3606-5p, hsa-miR-571, hsa-miR-1303, hsa-miR-20a-5p, hsa-miR-5699-3p, hsa-miR-3925-5p, hsa-miR-3120-3p, hsa-miR-93-5p, hsa-miR-4682, hsa-miR-3929, hsa-miR-2052, hsa-miR-369-3p, hsa-miR-6752-3p, hsa-miR-6076, hsa-miR-1291, hsa-miR-6837-3p, hsa-miR-4726-5p, hsa-miR-3689b-3p, hsa-miR-1233-5p, hsa-miR-1179, hsa-miR-1267, hsa-miR-3658, hsa-miR-513b-5p,
hsa-miR-135a-5p, hsa-miR-6881-3p, hsa-miR-7850-5p, hsa-miR-4802-3p, hsa-miR-9-5p, hsa-miR-372-5p, hsa-miR-4298, hsa-miR-6893-3p, hsa-miR-7157-3p, hsa-miR-548c-3p, hsa-miR-3123, hsa-miR-1229-5p, hsa-miR-4729, hsa-miR-95-5p, hsa-miR-3117-5p, hsa-miR-3662, hsa-miR-4311, hsa-miR-24-3p, hsa-miR-6732-3p, hsa-miR-3926, hsa-miR-6785-5p, hsa-miR-5692a, hsa-miR-8057, hsa-miR-548ac, hsa-miR-30c-5p,
hsa-miR-4269, hsa-miR-520g-3p, hsa-miR-6516-5p, hsa-miR-148a-3p, hsa-miR-6736-3p, hsa-miR-6079, hsa-miR-5692b, hsa-miR-1324, hsa-miR-664b-3p, hsa-miR-6778-5p, hsa-miR-4307, hsa-miR-520a-3p, hsa-miR-708-5p, hsa-miR-376c-3p, hsa-miR-518c-5p, hsa-miR-6508-5p, hsa-miR-4698, hsa-miR-219b-3p, hsa-miR-101-3p, hsa-miR-27b-3p, hsa-miR-4719, hsa-miR-6510-3p, hsa-miR-6729-5p, hsa-miR-652-3p, hsa-miR-5584-5p,
hsa-miR-3133, hsa-miR-373-5p, hsa-miR-6720-5p, hsa-miR-3609, hsa-miR-3613-3p, hsa-miR-4279, hsa-miR-96-3p, hsa-miR-125b-5p, hsa-miR-6780b-5p, hsa-miR-4723-3p, hsa-miR-6794-5p, hsa-miR-6764-3p, hsa-miR-6733-5p, hsa-miR-1277-5p, hsa-miR-3606-3p, hsa-miR-3132, hsa-miR-6756-5p, hsa-miR-4524b-3p, hsa-miR-8063, hsa-miR-5192, hsa-miR-433-3p, hsa-miR-548ap-3p, hsa-miR-4252, hsa-miR-124-3p, hsa-miR-92b-3p,
hsa-miR-193b-5p, hsa-miR-367-5p, hsa-miR-139-3p, hsa-miR-874-3p, hsa-miR-29c-3p, hsa-miR-181b-5p, hsa-miR-6834-5p, hsa-miR-27a-3p, hsa-miR-588, hsa-miR-2278, hsa-miR-196a-5p, hsa-miR-1250-3p, hsa-miR-6077, hsa-miR-371b-5p, hsa-miR-181a-5p, hsa-miR-532-5p, hsa-miR-4432, hsa-miR-302d-3p, hsa-miR-4692, hsa-miR-223-3p, hsa-miR-3139, hsa-miR-148b-3p, hsa-miR-202-3p, hsa-miR-3689f, hsa-miR-5680,
hsa-miR-5696, hsa-miR-4306, hsa-miR-4784, hsa-miR-4649-5p, hsa-miR-297, hsa-miR-302e, hsa-miR-6845-3p, hsa-miR-145-5p, hsa-miR-153-3p, hsa-miR-224-3p, hsa-miR-556-5p, hsa-miR-4296, hsa-miR-4786-5p, hsa-miR-541-3p, hsa-miR-543, hsa-miR-4516, hsa-miR-196a-3p, hsa-miR-6793-5p, hsa-miR-5093, hsa-miR-208b-3p, hsa-miR-548an, hsa-miR-1283, hsa-miR-22-5p, hsa-miR-370-3p, hsa-miR-183-3p,
hsa-miR-1976, hsa-miR-493-3p, hsa-miR-1296-5p, hsa-miR-3125, hsa-miR-6802-3p, hsa-miR-302a-5p, hsa-miR-548at-3p, hsa-miR-3692-3p, hsa-miR-653-5p, hsa-miR-4795-3p, hsa-miR-550a-3p, hsa-miR-6780a-3p, hsa-miR-6805-5p, hsa-miR-6512-3p, hsa-miR-548av-5p, hsa-miR-526b-5p, hsa-miR-6744-5p, hsa-miR-6775-3p, hsa-miR-640, hsa-miR-451b, hsa-miR-484, hsa-miR-501-3p, hsa-miR-513a-3p, hsa-miR-527, hsa-miR-4531,
hsa-miR-3613-5p, hsa-miR-6773-3p, hsa-miR-548at-5p, hsa-miR-5010-3p, hsa-miR-6872-3p, hsa-miR-6134, hsa-miR-873-3p, hsa-miR-137-3p, hsa-miR-1305, hsa-miR-4779, hsa-miR-616-5p, hsa-miR-548d-3p, hsa-miR-613, hsa-miR-190a-3p, hsa-miR-96-5p, hsa-miR-448, hsa-miR-5585-5p, hsa-miR-4529-5p, hsa-miR-7111-5p, hsa-miR-5681a, hsa-miR-7159-5p, hsa-miR-583, hsa-miR-513a-5p, hsa-miR-6865-3p, hsa-miR-181c-5p,
hsa-miR-6133, hsa-miR-455-5p, hsa-miR-4297, hsa-miR-6886-3p, hsa-miR-561-3p, hsa-miR-1185-2-3p, hsa-miR-4272, hsa-miR-6890-3p, hsa-miR-4697-3p, hsa-miR-7978, hsa-miR-185-5p, hsa-miR-561-5p, hsa-miR-548aa, hsa-miR-4496, hsa-miR-21-5p, hsa-miR-505-5p, hsa-miR-425-5p, hsa-miR-6808-3p, hsa-miR-339-5p, hsa-miR-6875-5p, hsa-miR-6796-5p, hsa-miR-3976, hsa-miR-508-5p, hsa-miR-3150b-3p, hsa-miR-4263,
hsa-miR-93-3p, hsa-miR-6791-5p, hsa-miR-149-5p, hsa-miR-6799-5p, hsa-miR-4524a-3p, hsa-miR-4742-5p, hsa-miR-3126-5p, hsa-miR-4299, hsa-miR-30a-5p, hsa-miR-16-5p, hsa-miR-380-3p, hsa-miR-6842-3p, hsa-miR-195-3p, hsa-miR-661, hsa-miR-548ar-3p, hsa-miR-4804-3p, hsa-miR-1248, hsa-miR-302a-3p, hsa-miR-641, hsa-miR-6759-5p, hsa-miR-483-3p, hsa-miR-106a-3p, hsa-miR-483-5p, hsa-miR-593-3p, hsa-miR-192-3p,
hsa-miR-524-5p, hsa-miR-6849-3p, hsa-miR-6883-5p, hsa-miR-503-5p, hsa-miR-219a-2-3p, hsa-miR-34b-3p, hsa-miR-942-3p, hsa-miR-1225-3p, hsa-miR-6860, hsa-miR-548ad-3p, hsa-miR-6130, hsa-miR-520c-3p, hsa-miR-548n, hsa-miR-4262, hsa-miR-379-3p, hsa-miR-410-3p, hsa-miR-6514-3p, hsa-miR-548as-3p, hsa-miR-8055, hsa-miR-6846-5p, hsa-miR-4794, hsa-miR-6505-5p, hsa-miR-4684-5p, hsa-miR-4433b-3p, hsa-miR-4537,
hsa-miR-298, hsa-miR-6721-5p, hsa-miR-656-3p, hsa-miR-8074, hsa-miR-4641, hsa-miR-6862-5p, hsa-miR-144-3p, hsa-miR-8067, hsa-miR-6789-3p, hsa-miR-6073, hsa-miR-4504, hsa-miR-7162-3p, hsa-miR-4465, hsa-miR-324-5p, hsa-miR-647, hsa-miR-6504-5p, hsa-miR-577, hsa-miR-6783-5p, hsa-miR-605-5p, hsa-miR-4778-3p, hsa-miR-935, hsa-miR-103b, hsa-miR-590-3p, hsa-miR-7110-3p, hsa-miR-1233-3p,
hsa-miR-335-3p, hsa-miR-6848-5p, hsa-miR-5691, hsa-miR-4722-3p, hsa-miR-4312, hsa-miR-6715b-5p, hsa-miR-4725-3p, hsa-miR-6817-5p, hsa-miR-8054, hsa-miR-568, hsa-miR-302c-3p, hsa-miR-584-3p, hsa-miR-4762-5p, hsa-miR-107, hsa-miR-3065-3p, hsa-miR-183-5p, hsa-miR-3677-5p, hsa-miR-15a-5p, hsa-miR-423-3p, hsa-miR-6758-3p, hsa-miR-4640-5p, hsa-miR-7111-3p, hsa-miR-505-3p, hsa-miR-4435, hsa-miR-222-3p,
hsa-miR-3064-5p, hsa-miR-664a-5p, hsa-miR-760, hsa-miR-548z, hsa-miR-33a-3p, hsa-miR-4775, hsa-miR-4524b-5p, hsa-miR-6844, hsa-miR-938, hsa-miR-7846-3p, hsa-miR-3674, hsa-miR-130a-3p, hsa-miR-424-3p, hsa-miR-512-5p, hsa-miR-5694, hsa-miR-548az-3p, hsa-miR-200c-5p, hsa-miR-6856-5p, hsa-miR-520h, hsa-miR-4278, hsa-miR-320a-3p, hsa-miR-10a-5p, hsa-miR-3611, hsa-miR-378a-5p, hsa-miR-7151-3p,
hsa-miR-4434, hsa-miR-502-3p, hsa-miR-5692c, hsa-miR-6502-3p, hsa-miR-4738-5p, hsa-miR-6731-5p, hsa-miR-143-3p, hsa-miR-1322, hsa-miR-548a-3p, hsa-miR-4635, hsa-miR-151b, hsa-miR-4282, hsa-miR-670-5p, hsa-miR-4522, hsa-miR-1238-3p, hsa-miR-620, hsa-miR-6827-3p, hsa-miR-548bb-3p, hsa-miR-218-5p, hsa-miR-6737-3p, hsa-let-7a-3p, hsa-miR-330-5p, hsa-miR-6748-5p, hsa-miR-421, hsa-miR-500a-3p,
hsa-miR-1226-5p, hsa-miR-6838-5p, hsa-miR-3157-3p, hsa-miR-6516-3p, hsa-let-7a-5p, hsa-miR-6732-5p, hsa-miR-520d-5p, hsa-miR-6499-3p, hsa-miR-1255b-5p, hsa-miR-4747-3p, hsa-miR-548k, hsa-miR-4452, hsa-miR-328-3p, hsa-miR-4675, hsa-miR-411-3p, hsa-miR-340-5p, hsa-miR-490-5p, hsa-miR-375-3p, hsa-miR-4694-3p, hsa-miR-3183, hsa-miR-4292, hsa-miR-3689b-5p, hsa-miR-4715-3p, hsa-miR-4284, hsa-miR-3908,
hsa-miR-548f-3p, hsa-miR-758-3p, hsa-miR-548m, hsa-miR-371a-5p, hsa-miR-3173-5p, hsa-miR-6503-5p, hsa-miR-5011-5p, hsa-miR-766-3p, hsa-miR-520f-3p, hsa-miR-6818-3p, hsa-miR-602, hsa-miR-4510, hsa-miR-6797-3p, hsa-miR-522-3p, hsa-miR-3916, hsa-miR-127-5p, hsa-miR-330-3p, hsa-miR-4261, hsa-miR-203b-3p, hsa-miR-23b-3p, hsa-miR-1228-5p, hsa-miR-206, hsa-miR-98-3p, hsa-miR-186-5p, hsa-miR-558,
hsa-miR-3529-3p, hsa-miR-3689e, hsa-miR-4716-3p, hsa-miR-6811-3p, hsa-miR-129-5p, hsa-miR-7153-3p, hsa-miR-4789-3p, hsa-miR-194-5p, hsa-miR-888-5p, hsa-miR-6129, hsa-miR-646, hsa-miR-4796-3p, hsa-miR-6868-5p, hsa-miR-3187-5p, hsa-miR-4533, hsa-miR-4444, hsa-miR-30b-3p, hsa-miR-8080, hsa-miR-6508-3p, hsa-miR-214-5p, hsa-miR-548e-3p, hsa-miR-548q, hsa-miR-1304-5p, hsa-miR-4330, hsa-miR-372-3p,
hsa-miR-432-5p, hsa-miR-548s, hsa-miR-5582-3p, hsa-miR-6754-3p, hsa-miR-6807-5p, hsa-miR-4741, hsa-miR-3145-5p, hsa-miR-548h-3p, hsa-miR-6859-5p, hsa-let-7f-1-3p, hsa-miR-373-3p, hsa-let-7b-3p, hsa-miR-6766-5p, hsa-miR-1255b-2-3p, hsa-miR-302b-5p, hsa-miR-510-5p, hsa-miR-4482-5p, hsa-miR-4470, hsa-miR-125b-2-3p, hsa-miR-4524a-5p, hsa-miR-192-5p, hsa-miR-3689a-5p, hsa-miR-6830-5p, hsa-miR-383-3p, hsa-miR-4696,
hsa-miR-5682, hsa-let-7a-2-3p, hsa-miR-4527, hsa-miR-6089, hsa-miR-155-5p, hsa-miR-2276-3p, hsa-miR-6817-3p, hsa-miR-6880-3p, hsa-miR-1270, hsa-miR-4728-5p, hsa-miR-1910-5p, hsa-miR-513c-3p, hsa-miR-208a-3p, hsa-miR-500a-5p, hsa-miR-612, hsa-miR-548t-3p, hsa-miR-526b-3p, hsa-miR-3151-3p, hsa-miR-767-3p, hsa-miR-8485, hsa-miR-8077, hsa-miR-8076, hsa-miR-4670-3p, hsa-miR-545-5p, hsa-miR-1185-1-3p,
hsa-miR-10b-5p, hsa-miR-9500, hsa-miR-221-5p, hsa-miR-497-5p, hsa-miR-3919, hsa-miR-622, hsa-miR-4505, hsa-miR-8064, hsa-miR-340-3p, hsa-miR-668-3p, hsa-miR-6127, hsa-miR-1229-3p, hsa-miR-195-5p, hsa-miR-466, hsa-miR-7974, hsa-miR-4265, hsa-miR-326, hsa-miR-636, hsa-miR-302d-5p, hsa-miR-4723-5p, hsa-miR-4477a, hsa-miR-6727-3p, hsa-miR-3925-3p, hsa-miR-32-5p, hsa-miR-5693,
hsa-miR-205-3p, hsa-miR-1273h-5p, hsa-let-7d-5p, hsa-miR-4485-5p, hsa-miR-6888-5p, hsa-miR-651-3p, hsa-miR-122-5p, hsa-miR-548ah-5p, hsa-miR-6126, hsa-miR-518a-5p, hsa-miR-455-3p, hsa-miR-5703, hsa-miR-4266, hsa-miR-149-3p, hsa-miR-942-5p, hsa-miR-4772-3p, hsa-miR-4747-5p, hsa-miR-8070, hsa-miR-649, hsa-miR-7106-5p, hsa-miR-3689a-3p, hsa-miR-610, hsa-miR-5698, hsa-miR-152-3p, hsa-miR-889-3p,
hsa-miR-3688-3p, hsa-miR-2113, hsa-miR-1-3p, hsa-miR-603, hsa-miR-3152-3p, hsa-miR-6885-5p, hsa-miR-6734-5p, hsa-miR-4789-5p, hsa-miR-504-5p, hsa-miR-3689c, hsa-miR-6779-5p, hsa-miR-548ay-3p, hsa-miR-654-5p, hsa-miR-759, hsa-miR-6879-3p, hsa-miR-1252-5p, hsa-miR-26b-5p, hsa-miR-542-3p, hsa-miR-1302, hsa-miR-6873-3p, hsa-miR-1304-3p, hsa-miR-3160-3p, hsa-miR-142-5p, hsa-miR-4322, hsa-miR-19b-3p,
hsa-miR-541-5p, hsa-miR-615-3p, hsa-miR-1297, hsa-miR-20b-5p, hsa-miR-4643, hsa-miR-6835-3p, hsa-miR-3617-5p, hsa-miR-6864-3p, hsa-miR-331-3p, hsa-miR-3137, hsa-miR-6504-3p, hsa-miR-1278, hsa-miR-4711-3p, hsa-miR-181d-5p, hsa-miR-4797-5p, hsa-miR-3190-5p, hsa-miR-4457, hsa-miR-335-5p, hsa-miR-548ag, hsa-miR-1915-5p, hsa-miR-944, hsa-miR-4514, hsa-miR-552-5p, hsa-miR-4701-5p, hsa-miR-4644,
hsa-miR-6870-5p, hsa-miR-3620-3p, hsa-miR-6771-3p, hsa-miR-5189-5p, hsa-miR-5580-3p, hsa-miR-499a-5p, hsa-miR-4755-3p, hsa-miR-6864-5p, hsa-miR-4484, hsa-miR-7843-3p, hsa-miR-3672, hsa-miR-15b-5p, hsa-miR-8073, hsa-miR-6769b-3p, hsa-miR-633, hsa-miR-25-3p, hsa-miR-3116, hsa-miR-5008-3p, hsa-miR-424-5p, hsa-miR-5581-5p, hsa-miR-4666a-3p, hsa-miR-4438, hsa-miR-6805-3p, hsa-miR-520e-3p, hsa-miR-3153,
hsa-miR-374a-5p, hsa-miR-1276, hsa-miR-6792-5p
